mucopolysaccharidosis IV
Homo sapiens, Rat Genome Database disease ontology annotations

A mucopolysaccharidosis characterized by a deficiency of the lysosomal enzymes galactose 6-sulfate sulfatase (Type A) or beta-galactosidase (Type B) needed to break down the keratan sulfate sugar chain.

Identifier: DOID:12804
Synonyms: deficiency of chondroitinsulphatase; deficiency of N-acetylgalactosamine-6-sulphatase; eccentro osteochondrodysplasia; eccentroosteochondrodysplasia; Eccentroosteochondrodysplasias; eccentro-osteochondrodysplasias
Parent terms: is a mucopolysaccharidosis
Child terms with annotated genes: mucopolysaccharidosis IVA (1); mucopolysaccharidosis type IVB (1)
Evidence codes: EXP inferred from experiment; IAGP association of genotype and phenotype; IEP expression pattern; ISS sequence or structural similarity

Genes annotated directly (3):
- CCL11 (C-C motif chemokine ligand 11): IEP PMID:22176730
- GLB1 (galactosidase beta 1): EXP from CTD PMID:1928092; IAGP PMID:11511921; IAGP PMID:19091613
- GALNS (galactosamine (N-acetyl)-6-sulfatase): EXP from CTD; IAGP from ClinVar; IAGP from ClinVar PMID:10814710; 14 more
